Organism: Escherichia coli K-12 MG1655
Source: iModulonDB, dataset precise1k
Method: independent component analysis of an RNA expression compendium
Expression variance explained: 0.59%

Member genes:
- csgC (b1043): inhibitor of CsgA amyloid formation [Cell wall/membrane/envelope biogenesis]
- ymdA (b1044): uncharacterized protein YmdA
- flgM (b1071): anti-sigma factor for FliA (sigma(28)) [Cell motility]
- flgA (b1072): flagellar basal body P-ring formation protein FlgA [Cell motility]
- flgB (b1073): flagellar basal-body rod protein FlgB [Cell motility]
- flgC (b1074): flagellar basal-body rod protein FlgC [Cell motility]
- flgD (b1075): flagellar biosynthesis, initiation of hook assembly [Cell motility]
- flgE (b1076): flagellar hook protein FlgE [Cell motility]
- flgI (b1080): flagellar P-ring protein [Cell motility]
- flgJ (b1081): putative peptidoglycan hydrolase FlgJ [Cell wall/membrane/envelope biogenesis]
- flgL (b1083): flagellar hook-filament junction protein 2 [Cell motility]
- ynjH (b1760): DUF1496 domain-containing protein YnjH [Function unknown]
- flhE (b1878): flagellar protein [Cell motility]
- flhA (b1879): flagellar biosynthesis protein FlhA [Cell motility]
- flhB (b1880): flagellar biosynthesis protein FlhB [Cell motility]
- tar (b1886): methyl-accepting chemotaxis protein Tar [Cell motility]
- yecR (b1904): lipoprotein YecR [Function unknown]
- fliA (b1922): RNA polymerase, sigma 28 (sigma F) factor [Transcription]
- fliC (b1923): flagellar filament structural protein [Cell motility]
- fliD (b1924): flagellar filament capping protein [Cell motility]
- fliS (b1925): flagellar biosynthesis protein FliS [Cell motility]
- fliT (b1926): flagellar biosynthesis protein FliT [Transcription]
- fliE (b1937): flagellar basal-body protein FliE [Cell motility]
- fliG (b1939): flagellar motor switch protein FliG [Cell motility]
- fliH (b1940): flagellar biosynthesis protein FliH [Cell motility]
- fliN (b1946): flagellar motor switch protein FliN [Cell motility]
- fliO (b1947): flagellar biosynthesis protein FliO [Cell motility]
- fliP (b1948): flagellar biosynthesis protein FliP [Cell motility]
- fliQ (b1949): flagellar biosynthesis protein FliQ [Cell motility]
- fliR (b1950): flagellar biosynthesis protein FliR [Cell motility]
- rcsA (b1951): DNA-binding transcriptional activator RcsA [Transcription]
- yedN (b4495): putative type III secreted effector, N-terminal fragment [Function unknown]

iModulon: FlhDC-1 iModulon
Regulator: FlhDC
Function: Flagellum biosynthesis and export
Category: Uncharacterized
Overlap with the known regulon: precision 72%, recall 59%
